Drugs and their targets in the Therapeutic Target Database (DSigDB)
Organism: Homo sapiens
Each line gives the genes, then the name.

inhibitor of GABRB2, GABRG2 -> CHEMBL344859
inhibitor of GABRB2, GABRG2 -> CHEMBL382320
inhibitor of GABRB2, GABRG2 -> CHEMBL53651
inhibitor of GABRB2, GABRG2 -> 2-Oxaspiro[4.4]nonan-1-one
inhibitor of GABRB2, GABRG2 -> CHEMBL97270
inhibitor of GABRB2, GABRG2 -> ethyl 4-hydroxyquinoline-3-carboxylate
inhibitor of GABRB2, GABRG2 -> CHEMBL95665
inhibitor of GABRB2, GABRG2 -> CHEMBL319249
inhibitor of GABRB2, GABRG2 -> CHEMBL203853
inhibitor of GABRB2, GABRG2 -> CHEMBL87358
inhibitor of GABRB2, GABRG2 -> CHEMBL73227
inhibitor of GABRB2, GABRG2 -> CHEMBL377719
inhibitor of GABRB2, GABRG2 -> N-benzyl-2-(1H-indol-3-yl)-2-oxoacetamide
inhibitor of GABRB2, GABRG2 -> CHEMBL223476
inhibitor of GABRB2, GABRG2 -> CHEMBL370714
inhibitor of GABRB2, GABRG2 -> CHEMBL205536
inhibitor of GABRB2, GABRG2 -> CHEMBL383080
inhibitor of GABRB2, GABRG2 -> CHEMBL97749
inhibitor of GABRB2, GABRG2 -> CHEMBL7583
inhibitor of GABRB2, GABRG2 -> CHEMBL380906
inhibitor of GABRB2, GABRG2 -> CHEMBL206068
inhibitor of GABRB2, GABRG2 -> CHEMBL205456
inhibitor of GABRB2, GABRG2 -> CHEMBL35007
inhibitor of GABRB2, GABRG2 -> CHEMBL75307
inhibitor of GABRB2, GABRG2 -> CHEMBL205159
inhibitor of GABRB2, GABRG2 -> CHEMBL202724
inhibitor of GABRB2, GABRG2 -> CHEMBL94885
inhibitor of GABRG2 -> CHEMBL203718
inhibitor of GABRG2 -> 9H-beta-carboline-3-carboxylic acid
inhibitor of GABRG2 -> CHEMBL204110
inhibitor of GABRG2 -> NBBCC
inhibitor of GABRG2 -> CHEMBL412610
inhibitor of GABRG2 -> CHEMBL99633
inhibitor of GABRG2 -> CHEMBL109209
inhibitor of GABRG2 -> CHEMBL64704
inhibitor of GABRG2 -> beta-Ccp
inhibitor of GABRG2 -> CHEMBL68442
inhibitor of GABRG2 -> CHEMBL292868
inhibitor of GABRG2 -> CHEMBL102071
inhibitor of GABRG2 -> CHEMBL382791
